Organism: Mus musculus
Source: RegNetwork

Targets (1006):
Kif21b, Pam, Cfl2, Zfp532, Zfp395, Acap2, Pitx2, Map4k3, Rusc2, Glra2, Rps6kb1, Ptpn12, Nedd4l, Thoc2, Gprasp1, Tardbp, Zfhx4, Arhgap19, Klk4, Map3k1, Tube1, Lhx5, Ate1, Trmt11, Anln,
Idnk, Cep41, Ppp2r2c, Lypla2, Slc4a4, Mknk1, Otud4, Marcks, Pcdh8, Zswim3, Nr2f2, Fam3c, Med1, Ripk2, Khdrbs1, Gosr2, Eif5a2, Reck, Cecr2, Slc35a2, Txlng, BC037034, Wasf3, Lemd3, Klf4,
Depdc1b, Calu, Cadm1, Acvr2a, Eif4e2, Rps6ka2, Zc3h6, Ptpn11, Lrrtm2, Dennd5b, Tbc1d15, Tln2, Atl1, Ahctf1, Pthlh, Cd48, Nsmaf, Marchf8, Cops8, Sesn1, Zbtb21, Foxf2, Stard13, Negr1, Tead1,
Golga1, Cdh11, Skor1, Foxp1, Cntn1, Usp45, Msl2, Nap1l5, Nectin4, Nfia, Kif13a, Gm5458, Osbpl11, Pi4kb, Castor2, Sptb, Wnk1, Uty, Six1, Il10, Fras1, Sp1, Marchf6, Esrrg, Dcx,
Map2, Arl14epl, Cxcl3, Gnai3, Lrif1, Ppp1r10, Cnga4, Ebag9, Mob4, Sbf1, 5730455P16Rik, Crybg3, Arhgap9, E130308A19Rik, Kcnb2, Arpp21, Cfap418, Tmem121, Tgtp1, Pcnp, Lmbrd1, Erlin1, Spata2, Snx30, Atp6v0a4,
Zc3h4, Sec23a, Spats2l, Hapstr1, Nedd1, Gprc5c, Csrnp3, Rac1, Mtmr11, Capn6, Penk, Synj1, Tmx4, Rbsn, Ngef, Lcorl, Pin1, Lrch1, Cbx5, Dcun1d4, Slc38a2, Adcy2, Bod1l, Rgl1, Lhx9,
Nog, Atrx, Xpr1, Nxph1, Usp9x, Wdr47, Tmem120b, Tnfrsf11b, Mecp2, Hnf1b, Rab21, Fbxw11, Lrp1, Vldlr, Cilk1, Nptx1, Tex2, Pcdh19, Kat2b, Ccng2, Schip1, Nufip2, Map4k4, Ctdspl2, Arih2,
Fyn, Cited2, Nectin1, Mief1, Wbp1l, Gad2, Lgalsl, Ly6c2, Dock4, Zeb1, Ace2, Spag9, Ypel2, Pard6b, Srpk2, Tob1, Wapl, Chd2, Desi1, Dennd5a, Atxn1l, Apbb2, Smurf2, R3hdm1, Aff3,
E2f3, Mapk7, Kctd8, Fbxo34, Lrrc8a, Pcnx1, Slc7a11, Rprd1a, Yae1d1, Hspa13, Cep192, Tfap2a, Golim4, Hectd2, Pds5b, Arl8b, Cntn4, Onecut2, Gli3, Bicd2, Rspry1, Eif2s1, Mycn, Rnf4, Abat,
Fam24b, Snph, Bltp3a, Ube2d1, Cdk12, Myo9a, Lrp1b, Apaf1, Sqle, Ormdl3, Baz2b, Ranbp9, Slc16a1, Asxl1, Nek9, Stx12, G6pc1, Lfng, Rcl1, Acd, Mmgt1, Frem2, Aplp2, Dstn, Slitrk5,
Ank1, Mxd3, Polk, Dcaf5, Celf2, Actr3, Ark2n, Emcn, Elmod2, Ankrd44, Robo2, Pou6f1, Gtf2b, Rp1, Wdr82, Cops2, Lin7b, Proser1, Elp3, Uba6, Vegfa, Astn1, Kcnj2, Ntf3, Frmd4a,
Atp10b, Kank1, Eps8, Reep4, Naa50, Foxg1, Pls3, Rsbn1, Dennd1b, Hnrnpd, Ddx3y, Bclaf3, Abca9, Pkia, Cbln2, Pcdh7, Ubqln1, Lhfp, Kdm7a, Sumo1, Shc1, Scn5a, Ip6k1, Dtna, Arhgap20,
U2af1, Arid2, Cers6, Atl2, Kctd2, Cnga2, Clic4, Lrrc51, Prkar2a, Kmt5a, Slc16a2, Smg8, Tceal8, Slc39a14, Tmod3, Zc3h15, Bmi1, Il12b, Zdhhc17, Myoz1, Mkrn3, Lrig1, Garre1, Pak3, Vezf1,
Ints2, Zfp281, Tubb3, Cd247, Usp25, Eri3, Rps6ka6, Hoxc13, Arl15, Maf, Kcnd2, Rbfox3, Atp11c, Nsd3, Snai2, Eif2b5, Dmd, Mtfr1, C87436, Taf3, Chd9, Setd7, Fut9, Lrig2, Prkca,
Bptf, Rdh10, Rbm26, Adgrl3, Yaf2, Hspa9, Egln1, Slc6a1, Mex3d, Scn8a, Fam120c, Ppp2r5c, Slk, Phf8, Hs3st1, Pigm, Ywhag, Sinhcaf, Ppp1r9a, Slc39a6, Tmem35a, Phf21b, Slf2, Ctnnd2, Mtus1,
Ndst1, Rab27b, Slc25a39, Fbxo33, Syne1, B4galt6, Dag1, Hipk1, Chd1, Ptpn13, Fez2, Prtg, Ppp2r5e, Spryd7, Blcap, Cdr2, Arid4b, Plxna4, Aff4, Prkaa2, Tent4b, Aff1, Plpp3, Fam171a1, Tm2d2,
Cyp19a1, Zfp14, Nrbf2, Brsk2, Ywhae, Phactr3, Map2k6, Frs2, Hnrnpk, Nr3c1, Arl2bp, Plppr1, Arl5a, Zfp687, Tbc1d22b, Tdrd9, Spin4, Cnot7, Ets1, Ddx1, Slc10a4, Shprh, Gas2l3, Cnn3, Pikfyve,
Siah1a, Setdb2, Map3k13, Slc6a11, St6galnac5, Gigyf1, Camsap2, Fam107b, Xkr8, Zfr, Pcmtd1, Dmbx1, Sir2l1, Rbfox1, Nup153, Snap25, Sertad4, Stap1, Ppp1r9b, Spata24, Cdk16, Dusp1, Agfg1, Kras, Fn1,
Plk2, Zfp770, Rab11fip2, Miso1, Itpr1, Elac1, Fubp1, Phtf2, Epn1, Gabpa, Oxr1, Rabep1, Gpr146, Mgat2, Fmr1, Zeb2, Prdm1, Ino80d, Ckap4, Cntfr, Cish, Greb1l, Mras, Tiam2, Secisbp2l,
Rhoa, Gem, Rnd3, Slc6a15, Cdk17, Mex3c, Ammecr1l, Dek, Vat1l, Zfp217, Chrdl1, Crh, Hic2, Cyp1b1, Trio, Bud13, Supt20, Nfib, Cnot9, Dot1l, Pan3, Fscn1, Mgat3, Arl4a, Mapre1,
Syde1, Ncs1, Tmem150a, Appl1, Elavl2, Ranbp10, Tpcn1, Armc2, St3gal2, Dach1, Efnb2, Ndn, Scn1a, Lcp1, Etf1, Ccdc68, Tmem68, Ythdf3, Nrip3, Tln1, Leprotl1, Cep350, Ube2b, Scd1, Serpinc1,
Klf12, Mir99ahg, Msn, Mybl1, Scube1, Ank3, Rnf2, Dlc1, Csnk1g1, Tsc22d1, Ap3s1, Npc1, Fbxw7, Trp73, Ipo8, Trim33, Sema6d, Kctd15, Mdfic, Pip4k2b, Sec61a2, Tubb5, Wipf1, Bag5, Mrps25,
Drap1, Tia1, Arih1, Errfi1, Atp2a2, Gpm6a, Tbp, Bmper, Nr2e1, Coro1c, Ankrd34c, Slc10a7, Frmd6, Atrnl1, Mindy2, Stx1a, AI593442, Ythdc1, Hnrnpu, Rasa2, Glis2, Ppm1e, Tbl1xr1, Reln, Cblb,
Terb1, Il17a, Basp1, Mdm4, Adipor2, Oat, Tbc1d2b, Syvn1, Snx17, Rtf1, Vps50, Kcnq4, Crtap, Rbfox2, Ppp2ca, Kctd6, Pik3ca, Bnip3l, Gpr85, Met, Serinc1, Ddit4, Myzap, Rmnd5a, Bap1,
Pde7b, Uba3, Chsy1, Zcchc24, Irs1, Asf1a, Ubn2, Adamts8, Mprip, Rfx7, Taf4, Mblac2, Rab37, Psip1, Aebp2, Ppp1r18, B3gnt2, Shroom1, Miip, Klf10, Ppp4r1, Tsc22d2, Cggbp1, Trpm3, Actr1a,
Pten, Rev1, Neo1, Hpse, Hmbox1, Arl5b, Capza3, Itsn2, Asap1, Foxo3, BC024479, Hlf, Ocln, Dcun1d1, Dcn, Ier5, Srsf1, Slc25a3, Cebpd, Mga, Mtf2, Creb1, Xiap, Plxna2, Dnajb9,
Mgp, Dcaf7, Ambra1, L3hypdh, Zfp292, Caskin1, Ap1s2, Slit2, Ranbp2, Mboat2, Tjp1, Chordc1, Crk, Vash2, Frmd4b, Cdh20, Sgip1, Slamf9, Glcci1, Togaram1, Hmgb3, Pdik1l, Ell2, Trmt9b, Zic3,
Cpd, Ep300, Slc14a1, Slc5a3, Nuak1, Rsrc2, Lpar1, Ppm1b, Rab8b, Trim2, Scn3b, F3, R3hdm2, Trpc3, Clasp2, Htr7, Nanos1, Ntaq1, Fnbp4, Ptpn21, Kmt2c, Igsf3, Ddx3x, Prdm16, Ccnj,
Serf2, Eif3j1, Pkd1, Pak5, Pik3cb, Xkr6, Phf6, Ube2w, Bcap29, Kcnk2, Cdyl, Zfp516, Clasp1, Phldb1, Rimklb, Iars2, Ca1, Tcf4, Pcsk2, Scn3a, Dnajb5, Smc2, Gfi1, Ptbp2, Smim26,
Slc30a4, Col4a3, Arhgef9, Celf1, Sirt1, Rffl, Med13, Syncrip, Tbk1, Zfpm2, Mmd, Edem3, Ric1, Scamp5, Slc13a4, Mmp16, Hdhd2, Fubp3, Btrc, Desi2, Git2, Cbx4, Lpin1, Pard3b, Arid5b,
Eloc, Evi5, Peak1, Osgepl1, Flvcr1, Cnep1r1, Taok1, Scd2, Mbnl2, Rnf5, Zc3hc1, Nsd1, Kcna2, Jun, Npm1, Arcn1, Yipf5, Fbxo42, Spesp1, Csf2, Amfr, BC030336, Gdi2, Immp2l, Tram1l1,
Cetn4, Ccnyl1, Fam76b, Lca5, Fxr2, Mxd4, Zfp711, Atad2b, Gjc1, Cnih4, Sik1, Cyfip1, Nicn1, Rab5if, Hapln1, Ccser1, Zfp185, Plcl1, Golga7, Ywhab, Agap1, Plxnc1, Stk10, Gtf2e1, Trim62,
Tab3, Mia2, Rassf8, Syt1, Prkacb, Ddx19b, Usp6nl, St3gal6, Zmym4, Ncoa2, Suz12, Ppp6r3, Gpr158, Csnk1g3, Nin, Etv5, Tmem60, Flt1, B3gnt1, Slc6a5, Acot7, Nfat5, Riox2, Bcl2, Ccdc187,
Nudt4, Zfp148, Mapk14, Lats2, Myt1, Prkcb, Nbr1, Plekhm3, Reep1, Slitrk1, Fhod1, Nova1, Sdc2, Ppm1f, Mmd2, Foxk1, Bex3, Wasf1, Bola3, Nr2c2, St3gal5, Ikzf2, Cacna1c, Asph, Dnajc1,
Phf21a, Ube2i, Tmeff2, Arhgef17, Nrxn1, Ankrd28, Kmt5b, Aim1, Nrp2, Atxn1, Ints6l, Nup62cl, Phactr2, Ctbp2, Kdm3b, Cask, Rap1b, Zfta, Apoo, Dpy19l1, Tmem164, Zfx, Usp47, Amotl2, Rhot1,
2300009A05Rik, Psmd5, Foxn2, Csmd3, Irs4, Ptpn14, Sema3f, Cldn11, Dgka, Trp53inp1, Spidr, C1galt1, Gls, Skp2, Adamts6, Chst2, Ankrd40, Olfm5, Rapgef2, Ly6c1, Zfyve16, Sephs1, Olig3, Pde5a, Igfbp6,
Ptges3, Tmcc1, Matr3, Rnf125, Fhl1, Pgrmc1, Sec24a, Ssb, Eif5b, Eri1, Hopx, Rnf38, Dnmt3a, Vps13a, Cab39, Abcf2, Hprt1, Pdcd10, Nfya, Mbnl1, Ubxn7, Sox2, Tcerg1, Naaladl2, Trim66,
Arhgef7, Or51e1, Slc16a12, Kctd10, Jam3, Gab1, Ankrd52, Kdm4a, Dzip3, Ntrk2, Rag1, Sptssa, Pigh, Erc1, Pdpk1, Nrbp1, Scn2a, Fam135a, Btf3l4, Mex3b, Xkr4, Cnot4, Sox1, Ppp4r2, Fam209,
Rlf, Smarcad1, Prkar2b, Slc38a4, Ptprz1, Brms1l, Bcl11b, Elmod1, Igsf10, Trim44, Mrgprb1, Arf6, Papola, Slco5a1, Gata4, Rap2c, Pakap, Slc1a2, Slc6a17, Efna1, Slc23a2, Elavl4, Fndc3b, Dnajc5, Mtss2,
Dync1i1, Qki, Ptbp1, Lamc1, Srf, Nalcn, Txndc12, Ncoa7, Sulf1, Tubb2a, Fli1, Poglut2, Zfand6, Pim2, Med15, Tril, Fat3, Tmem41b, Lrrtm3, Fam168b, Tbc1d12, Ap4e1, Wdr44, Sfxn1, Ttc13,
Hs2st1, Gata2, Ulk2, Slc44a1, Hnrnph2, Myb

Regulator: mmu-miR-200b-3p
